Organism: Caenorhabditis elegans
Source: WormBase phenotype annotations

Genes whose perturbation gives this phenotype (17):
- gcy-35 (Guanylate cyclase domain-containing protein;Soluble guanylate cyclase gcy-35): (allele) WBPaper00049133
- san-1 (BUB1 N-terminal domain-containing protein): (RNAi) WBPaper00026995
- ced-4 (Cell death protein 4): (RNAi) WBPaper00031167
- M05D6.5 (HIG1 domain-containing protein): (RNAi) WBPaper00026596
- sdha-1 (Succinate dehydrogenase): (RNAi) WBPaper00005674
- egl-13 (HMG box domain-containing protein;Transcription factor egl-13): (allele) WBPaper00042395
- nhr-57 (Nuclear hormone receptor family member nhr-57): (RNAi) WBPaper00026596
- F22B5.4 (Mitochondrial cytochrome c oxidase subunit VIa): (RNAi) WBPaper00026596
- paqr-2 (Adiponectin receptor protein): (allele) WBPaper00046830
- daf-2 (Insulin-like receptor subunit beta;Protein kinase domain-containing protein;receptor protein-tyrosine kinase): (allele) WBPaper00041295
- T22B7.19 (ncRNA): (allele) WBPaper00042395
- gcy-36 (Soluble guanylate cyclase gcy-36): (allele) WBPaper00049133
- rars-1 (putative arginine--tRNA ligase, cytoplasmic): (RNAi) WBPaper00032521
- cysl-2 (Bifunctional L-3-cyanoalanine synthase/cysteine synthase): (RNAi) WBPaper00026596
- hif-1 (Hypoxia-inducible factor 1;PAS domain-containing protein): (allele) WBPaper00031935
- npr-1 (Neuropeptide receptor npr-1): (allele) WBPaper00032196
- daf-16 (Forkhead box protein O): (RNAi) WBPaper00037761

Further genes annotated to more specific terms (83):
tir-1, elo-1, haf-1, ddx-52, tars-1, hsp-3, spe-8, R13H8.5, rtcb-1, C02C6.16, atf-6, fat-2, nhr-49, fat-5, pars-1, nsy-1, ZK970.t3, sek-1, R13H8.3, vars-1, dyn-1, sbp-1, wars-1, mdt-22, cpl-1,
xbp-1, ire-1, ZK970.t1, mev-1, fat-6, nduf-6, fat-3, ZK970.t4, mars-1, lgg-2, dve-1, 21ur-15583, iars-2, pars-2, prx-10, tra-3, F26E4.14, aha-1, aak-2, mir-1833, hsp-4, fars-1, iars-1, aars-1, R13H8.6,
gskl-2, oxy-4, epg-6, gars-1, hars-1, qars-1, atfs-1, cep-1, fars-3, lars-1, fat-7, hpk-1, gcn-2, nars-1, nhr-67, fat-4, clpp-1, fat-1, gsy-1, xpo-3, kars-1, ZK970.t2, yars-2, hlh-8, T27F6.6,
rars-2, rad-8, lpd-9, letm-1, npp-5, cox-5B, ears-2, hyl-2

Phenotype: oxygen response variant
Animals exhibit variations in their response to oxygen compared to that observed in control animals.
Identifier: WBPhenotype:0000464
Parent terms: is a organism environmental stimulus response variant
Child terms with annotated genes: high oxygen hypersensitive (3); hypoxia response variant (67); anoxia response variant (20)
